NURSA Protein-Protein Interactions
Organism: Homo sapiens
Source: Harmonizome
Protein-protein interactions inferred from membership in complexes

LMNB2 (PLEKHG4B; pleckstrin homology domain containing, family G (with RhoGef domain) member 4B.  (NCBI Entrez Gene Database, 153478))
DNAH5, CCDC88C, ANP32CP, CCDC157 (PAPD4; PAP associated domain containing 4.  (NCBI Entrez Gene Database, 167153))
GTF3C3, NEXN (GTF3C5; general transcription factor IIIC, polypeptide 5, 63kDa.  (NCBI Entrez Gene Database, 9328))
SAFB (SAFB2; scaffold attachment factor B2.  (NCBI Entrez Gene Database, 9667))
CPD, IPO11, BPHL (CRTC1; CREB regulated transcription coactivator 1.  (NCBI Entrez Gene Database, 23373))
HIRA, CABIN1 (UBN2; ubinuclein 2.  (NCBI Entrez Gene Database, 254048))
EIF2S2 (EIF2S3; eukaryotic translation initiation factor 2, subunit 3 gamma, 52kDa. The protein encoded by this gene is the largest subunit of a heterotrimeric GTP-binding protein involved in the recruitment of methionyl-tRNA(i) to the 40 S ribosomal subunit. [provided by RefSeq, Jan 2010] (NCBI Entrez Gene Database, 1968))
FECH, KIF4A, CSTF3, CSTF2T (GRHL1; grainyhead-like 1 (Drosophila). This gene encodes a member of the grainyhead family of transcription factors. The encoded protein can exist as a homodimer or can form heterodimers with sister-of-mammalian grainyhead or brother-of-mammalian grainyhead. This protein functions as a transcription factor during development. [provided by RefSeq, Jun 2009] (NCBI Entrez Gene Database, 29841))
SHKBP1, TFG, TRIM39, PLEKHM1 (KCTD3; potassium channel tetramerization domain containing 3.  (NCBI Entrez Gene Database, 51133))
SIN3B, KDM5A, EMSY (MORF4L1; mortality factor 4 like 1.  (NCBI Entrez Gene Database, 10933))
FRYL, ERC2, H2BC3, WNK1, E4F1, MAPRE1 (TTC7A; tetratricopeptide repeat domain 7A. This gene encodes a protein containing tetratricopeptide repeats. Mutations in this gene disrupt intestinal development and can cause early onset inflammatory bowel disease and intestinal atresia. Alternative splicing results in multiple transcript variants. [provided by RefSeq, Jun 2014] (NCBI Entrez Gene Database, 57217))
ACLY, QARS (AFG3L2; AFG3-like AAA ATPase 2. This gene encodes a protein localized in mitochondria and closely related to paraplegin. The paraplegin gene is responsible for an autosomal recessive form of hereditary spastic paraplegia. This gene is a candidate gene for other hereditary spastic paraplegias or neurodegenerative disorders. [provided by RefSeq, Jul 2008] (NCBI Entrez Gene Database, 10939))
FOXK2, SIN3A (FOXK1; forkhead box K1.  (NCBI Entrez Gene Database, 221937))
UTP15 (WDR43; WD repeat domain 43.  (NCBI Entrez Gene Database, 23160))
PKP1 (ATG2B; autophagy related 2B.  (NCBI Entrez Gene Database, 55102))
CTSD, NFYA, SARS1, FAM124B (SUB1; SUB1 homolog (S. cerevisiae).  (NCBI Entrez Gene Database, 10923))
SERPINB3, SFN, LGALS7B, S100A8, SERPINB13 (SERPINB4; serpin peptidase inhibitor, clade B (ovalbumin), member 4.  (NCBI Entrez Gene Database, 6318))
ZNF574 (PRKRIR; protein-kinase, interferon-inducible double stranded RNA dependent inhibitor, repressor of (P58 repressor).  (NCBI Entrez Gene Database, 5612))
PPP1R12A, TRIOBP (PPP1R12C; protein phosphatase 1, regulatory subunit 12C. The gene encodes a subunit of myosin phosphatase. The encoded protein regulates the catalytic activity of protein phosphatase 1 delta and assembly of the actin cytoskeleton. Alternatively spliced transcript variants encoding multiple isoforms have been observed for this gene. [provided by RefSeq, Oct 2012] (NCBI Entrez Gene Database, 54776))
SPAG5 (KNSTRN; kinetochore-localized astrin/SPAG5 binding protein.  (NCBI Entrez Gene Database, 90417))
CALM1, PPP3CA, SYNE1, RCAN1 (PPP3R1; protein phosphatase 3, regulatory subunit B, alpha.  (NCBI Entrez Gene Database, 5534))
NES (FKBP15; FK506 binding protein 15, 133kDa.  (NCBI Entrez Gene Database, 23307))
SHANK1, EPHA4, DGKI, DMXL2 (VCPIP1; valosin containing protein (p97)/p47 complex interacting protein 1.  (NCBI Entrez Gene Database, 80124))
RAB37 (SYNE3; spectrin repeat containing, nuclear envelope family member 3.  (NCBI Entrez Gene Database, 161176))
NOS1AP (C1ORF226; chromosome 1 open reading frame 226.  (NCBI Entrez Gene Database, 400793))
UBQLN4 (RAB11A; RAB11A, member RAS oncogene family. The protein encoded by this gene belongs to the Rab family of the small GTPase superfamily. It is associated with both constitutive and regulated secretory pathways, and may be involved in protein transport. Two transcript variants encoding different isoforms have been found for this gene. [provided by RefSeq, May 2011] (NCBI Entrez Gene Database, 8766))
RAB5C, H4C1, HS3ST3A1, PFAS, XXYLT1 (RTFDC1; replication termination factor 2 domain containing 1.  (NCBI Entrez Gene Database, 51507))
CAPNS1, VPS52 (HEATR5A; HEAT repeat containing 5A.  (NCBI Entrez Gene Database, 25938))
FADD, PTBP2, LOC100130283 (SLC2A4RG; SLC2A4 regulator. The protein encoded by this gene is a nuclear transcription factor involved in the activation of the solute carrier family 2 member 4 gene. The encoded protein interacts with another transcription factor, myocyte enhancer factor 2, to activate transcription of this gene. [provided by RefSeq, Jul 2008] (NCBI Entrez Gene Database, 56731))
MED17, MED4, MED1 (MED16; mediator complex subunit 16.  (NCBI Entrez Gene Database, 10025))
